GO term: ATP synthesis coupled electron transport
Species: Arabidopsis thaliana
Database: Gene Ontology annotations
Description: The transfer of electrons through a series of electron donors and acceptors, generating energy that is ultimately used for synthesis of ATP.
Identifier: GO:0042773
Parent terms: is a respiratory electron transport chain; part of oxidative phosphorylation
Child terms with annotated genes: mitochondrial ATP synthesis coupled electron transport (46)
Aspect: biological process
Evidence codes: IBA biological aspect of ancestor; IEA electronic annotation

Genes annotated directly (3):
- cox2 (cytochrome c oxidase subunit 2): involved in, IBA
- At2g07695: involved in, IBA
- AT2G07695 (Cytochrome C oxidase subunit II-like, transmembrane domain-containing protein): involved in, IBA

Genes annotated directly: involved in, IEA (9):
- EMB1467 (NADH-ubiquinone dehydrogenase)
- nad4 (NADH dehydrogenase subunit 4)
- nad4L (NADH dehydrogenase subunit 4L)
- ND2
- ND5
- ndhB (NADH dehydrogenase subunit 2)
- ndhD (NADH dehydrogenase subunit 4)
- ndhE (NADH dehydrogenase subunit 4L)
- ndhF (NADH dehydrogenase subunit 5)

Further genes annotated to more specific terms (46):
- AT1G15120 (Ubiquinol-cytochrome C reductase hinge protein)
- SDHAF2 (succinate dehydrogenase assembly factor)
- MT-CYB
- AT5G18800 (Cox19-like CHCH family protein)
- AT5G25450 (Cytochrome bd ubiquinol oxidase, 14kDa subunit)
- SDH1-2 (succinate dehydrogenase 1-2)
- CIB22 (LYR family of Fe/S cluster biogenesis protein)
- AT5G05370 (Cytochrome b-c1 complex, subunit 8 protein)
- SDH3-1 (succinate dehydrogenase 3-1)
- AT2G07687 (Cytochrome c oxidase, subunit III)
- SDH2-3 (succinate dehydrogenase 2-3)
- AT1G16700 (Alpha-helical ferredoxin)
- AT3G15640 (Rubredoxin-like superfamily protein)
- AT1G80230 (Rubredoxin-like superfamily protein)
- AT3G52730 (ubiquinol-cytochrome C reductase UQCRX/QCR9-like family protein)
- AT1G14450 (NADH dehydrogenase (ubiquinone)s)
- SDH2-1 (succinate dehydrogenase 2-1)
- AT3G03070 (NADH-ubiquinone oxidoreductase-like protein)
- AT5G40810 (Cytochrome C1 family)
- PPR40 (pentatricopeptide (PPR) domain protein 40)
- AT1G79010 (Alpha-helical ferredoxin)
- AT3G27240 (Cytochrome C1 family)
- SDH4 (succinate dehydrogenase subunit 4)
- AT4G02580 (NADH-ubiquinone oxidoreductase 24 kDa subunit)
- MTACP-1 (mitochondrial acyl carrier protein 1)
- SDH1-1 (succinate dehydrogenase 1-1)
- CI51 (51 kDa subunit of complex I)
- AT3G07480 (2Fe-2S ferredoxin-like superfamily protein)
- CYTC-1 (CYTOCHROME C-1)
- SDH2-2 (succinate dehydrogenase 2-2)
- AT2G07727 (cytochrome b)
- AT1G52710 (Rubredoxin-like superfamily protein)
- COX3
- mtACP2 (mitochondrial acyl carrier protein 2)
- AT5G13430 (Ubiquinol-cytochrome C reductase iron-sulfur subunit)
- AT5G13440 (Ubiquinol-cytochrome C reductase iron-sulfur subunit)
- AT1G76200 (NADH dehydrogenase ubiquinone 1 beta subcomplex subunit)
- AT4G32470 (Cytochrome bd ubiquinol oxidase, 14kDa subunit)
- AT4G37830 (cytochrome c oxidase-like protein)
- CYTC-2 (cytochrome c-2)
- AT3G06310 (Cox19-like CHCH family protein)
- AT2G02510 (NADH dehydrogenase (ubiquinone)s)
- AT2G01090 (Ubiquinol-cytochrome C reductase hinge protein)
- AT3G10860 (Cytochrome b-c1 complex, subunit 8 protein)
- nad7 (NADH dehydrogenase subunit 7)
- SDH3-2 (succinate dehydrogenase 3-2)
